Organism: Rattus norvegicus
Source: Rat Genome Database disease ontology annotations
Evidence codes: ISO sequence orthology

Genes annotated directly (4):
- Atp1a3 (ATPase Na+/K+ transporting subunit alpha 3): ISO from ClinVar
- Kcnq2 (potassium voltage-gated channel subfamily Q member 2): ISO from OMIM; ISO from ClinVar PMID:10323247
- Nexmif (neurite extension and migration factor): ISO from ClinVar PMID:23615299
- Scn2a (sodium voltage-gated channel alpha subunit 2): ISO from ClinVar

Disease: Benign Familial Neonatal Seizures, 1
Identifier: DOID:9000419
Synonyms: BFNS1; SEIZURES, BENIGN FAMILIAL NEONATAL, 1
Parent terms: is a benign familial neonatal epilepsy; is a Myokymia; is a Benign Neonatal Epilepsy, 1
